# p53 pathway

Organism: Rattus norvegicus
Source: Wikipathways, Enrichment Map gene sets

Genes (38):
Fas, Igfbp3, Gtse1, Casp9, Pten, Mdm2, Bid, Ccng1, Cdk6, Ccnb1, Gadd45a, Cdkn2a, Ppm1d, Siah1, Sesn1, Rprm, Pmaip1, Rchy1, Bax, Chek1, Ccne1, Casp3, Tp53, Tsc2, Perp,
Cdkn1a, Tp73, Serpinb5, Cdk1, Sfnl1, Zmat3, Cd82, Adgrb1, Chek2, Serpine1, Cycs, Igf1, Mdm4

Identifier: WP655
